DNAJC13
Homo sapiens, miEAA, miRTarBase mature

microRNAs (2):
hsa-miR-335-5p hsa-miR-106b-5p
